Organism: Candida tropicalis MYA-3404
Source: Gene Ontology annotations
Aspect: molecular function
Evidence codes: IEA electronic annotation

Genes annotated directly: enables, IEA (12):
- APR1 (proteinase A)
- CTRG_00145 (proteasome core particle subunit beta 6)
- PRE1 (proteasome core particle subunit beta 4)
- PRE10 (proteasome core particle subunit alpha 7)
- PRE2 (proteasome core particle subunit beta 5)
- PRE3 (proteasome core particle subunit beta 1)
- PRE5 (proteasome core particle subunit alpha 6)
- PRE9 (proteasome core particle subunit alpha 3)
- PUP1 (proteasome core particle subunit beta 2)
- PUP2 (proteasome core particle subunit alpha 5)
- PUP3 (proteasome core particle subunit beta 3)
- SCL1 (proteasome core particle subunit alpha 1)

Further genes annotated to more specific terms (54):
QCR2, YPS7, KEX2, CTRG_05138, SAP9, SAP10, CTRG_05122, CTRG_05182, CTRG_01763, PRD1, CTRG_02123, STE23, DAP2, CTRG_02385, CTRG_00096, AXL1, RBD1, MAS1, NMA111, PIM1, RIM13, CTRG_02710, PRB1, MAS2, CTRG_03750,
GPI8, PRE8, CTRG_03003, SAP8, CTRG_03920, CTRG_02620, CTRG_02113, CYM1, CTRG_03844, CTRG_01010, CTRG_01134, CTRG_00700, CTRG_04018, DDI1, CTRG_05515, CTRG_02711, CTRG_03508, SAP7, CTRG_05751, CTRG_00157, LAP3, CTRG_02698, MCA1, CTRG_01009, AFG3,
STE24, CTRG_00161, CTRG_06129, SAP30

GO term: endopeptidase activity
Catalysis of the hydrolysis of internal, alpha-peptide bonds in a polypeptide chain.
Identifier: GO:0004175
Parent terms: is a peptidase activity
Child terms with annotated genes: aspartic-type endopeptidase activity (16); cysteine-type endopeptidase activity (4); metalloendopeptidase activity (19); serine-type endopeptidase activity (14); threonine-type endopeptidase activity (13)
